Organism: Danio rerio
Source: Gene Ontology annotations
Aspect: biological process
Evidence codes: IMP mutant phenotype

Genes annotated directly (1):
- mybpc3 (myosin binding protein C3): acts upstream of or within, IMP PMID:24047589

Further genes annotated to more specific terms (1):
tbx5a

GO term: cardiac ventricle formation
The developmental process pertaining to the initial formation of a cardiac ventricle from unspecified parts. A cardiac ventricle receives blood from a cardiac atrium and pumps it out of the heart.
Identifier: GO:0003211
Parent terms: is a cardiac chamber formation; part of cardiac ventricle morphogenesis
Child terms with annotated genes: cardiac left ventricle formation (1)
